Organism: Escherichia coli K-12 MG1655
Source: iModulonDB, dataset precise815
Method: independent component analysis of an RNA expression compendium
Expression variance explained: 0.10%

Member genes:
- rluA (b0058): 23S rRNA pseudouridine(746) and tRNA pseudouridine(32) synthase [Translation, ribosomal structure and biogenesis]
- sgrT (b4662): putative inhibitor of the PtsG glucose transporter [Energy production and conversion]
- pdeL (b0315): DNA-binding transcriptional activator/c-di-GMP phosphodiesterase PdeL [Transcription]
- gsiC (b0831): glutathione ABC transporter membrane subunit GsiC [Amino acid transport and metabolism]
- gsiD (b0832): glutathione ABC transporter membrane subunit GsiD [Amino acid transport and metabolism]
- pgi (b4025): glucose-6-phosphate isomerase [Nucleotide transport and metabolism]

iModulon: pgi KO iModulon
Category: Carbon Metabolism
